negative regulation of calcium-independent cell-cell adhesion
Candida tropicalis MYA-3404, Gene Ontology annotations

Any process that stops, prevents, or reduces the frequency, rate or extent of calcium-independent cell-cell adhesion.

Identifier: GO:0051042
Synonyms: down regulation of calcium-independent cell-cell adhesion; down-regulation of calcium-independent cell-cell adhesion; downregulation of calcium-independent cell-cell adhesion
Parent terms: is a negative regulation of cell-cell adhesion; is a regulation of calcium-independent cell-cell adhesion
Regulates: negatively regulates calcium-independent cell-cell adhesion
Aspect: biological process
Evidence codes: IEA electronic annotation

Genes annotated directly (1):
- CHK1 (Chk1p): acts upstream of or within, IEA
